pyrimidine nucleotide-sugar transmembrane transporter activity
Candida albicans SC5314, Gene Ontology annotations

Enables the transfer of a pyrimidine nucleotide-sugar from one side of a membrane to the other. Pyrimidine nucleotide-sugars are pyrimidine nucleotides in glycosidic linkage with a monosaccharide or monosaccharide derivative.

Identifier: GO:0015165
Parent terms: is a nucleotide-sugar transmembrane transporter activity
Child terms with annotated genes: UDP-galactose transmembrane transporter activity (1); UDP-glucose transmembrane transporter activity (1); UDP-N-acetylglucosamine transmembrane transporter activity (1); UDP-xylose transmembrane transporter activity (1)
Aspect: molecular function
Evidence codes: IEA electronic annotation

Genes annotated directly (1):
- CAALFM_C406440CA (uncharacterized protein): enables, IEA

Further genes annotated to more specific terms (2):
- HUT1 (Hut1p)
- YEA4 (Yea4p)
